Organism: Rattus norvegicus
Source: Alliance of Genome Resources disease annotations
Evidence codes: IEA electronic annotation

Associated genes (2):
- Krt83 (keratin 83): implicated via orthology, IEA based on KRT83 (Hsa)
- Krt87 (keratin 87): implicated via orthology, IEA based on KRT83 (Hsa)

Disease: monilethrix 3
A hair disease that is characterized by periodic narrowing ('beading') along the hair shaft visible on microscopy and that has material basis in heterozygous mutation in the KRT83 gene on chromosome 12q13.
Identifier: DOID:0061153
Synonyms: MNLIX3
Parent terms: is a monilethrix
